AGN-PC-079LJ4
Homo sapiens, DSigDB

Evidence: ChEMBL activity

Targets (1):
- CDK1 (cyclin dependent kinase 1)
